Organism: Homo sapiens
Source: Alliance of Genome Resources disease annotations
Evidence codes: IAGP association of genotype and phenotype

Associated genes (1):
- INPP5E (inositol polyphosphate-5-phosphatase E): implicated, IAGP

Disease: Joubert syndrome 1
A Joubert syndrome that has material basis in homozygous mutation in the INPP5E gene on chromosome 9q34.
Identifier: DOID:0110980
Synonyms: agenesis of cerebellar vermis; cerebellar vermis agenesis; Cerebello-Oculo-Renal Syndrome; Cerebellooculorenal syndrome 1; Cerebelloparenchymal disorder 4; cerebelloparenchymal disorder IV
Parent terms: is a Joubert syndrome; is a cystic kidney disease; is a Eye Abnormalities
